GO term: microtubule plus end polymerase activity
Species: Arabidopsis thaliana
Database: Gene Ontology annotations
Description: Catalysis of the transfer of tubulin dimers to the plus end of a microtubule. The reaction is reversible depending on the availability of dimers.
Identifier: GO:0061863
Parent terms: is a transferase activity; is a catalytic activity, acting on a protein
Aspect: molecular function
Evidence codes: IBA biological aspect of ancestor; IEA electronic annotation

Genes annotated directly (1):
- MOR1 (ARM repeat superfamily protein): enables, IEA; IBA
